regulation of establishment of blood-brain barrier (GO:0090210)
Homo sapiens, miEAA, GO Annotations indirect mature

microRNAs (1):
- hsa-miR-138-5p
